# Usher syndrome type 3

Organism: Xenopus tropicalis
Source: Alliance of Genome Resources disease annotations
Evidence codes: IEA electronic annotation

An Usher syndrome characterized by progressive hearing loss typically beginning in late childhood, variable vestibular dysfunction and onset of retinitis pigmentosa by the second decade of life.

Associated genes (1):
- clrn1 (clarin 1): implicated via orthology, IEA based on Clrn1 (Mmu)

Further genes annotated to more specific terms (2):
- hars1 (histidyl-tRNA synthetase 1)
- hars2 (histidyl-tRNA synthetase 2)

Identifier: DOID:0110828
Synonyms: USH3; Usher Syndrome, Type III
Parent terms: is a Usher syndrome
Child terms with annotated genes: Usher syndrome type 3A (1); Usher syndrome type 3B (2)
